# Alteplase Action Pathway

Organism: Mus musculus
Source: PathWhiz, Enrichment Map gene sets
Note: members projected from human orthologs

Genes (20):
- Col1a1 (collagen, type I, alpha 1)
- F10 (coagulation factor X)
- F11 (coagulation factor XI)
- F12 (coagulation factor XII (Hageman factor))
- F13a1 (coagulation factor XIII, A1 subunit)
- F13b (coagulation factor XIII, beta subunit)
- F2 (coagulation factor II)
- F3 (coagulation factor III, tissue factor)
- F5 (coagulation factor V)
- F7 (coagulation factor VII)
- F8 (coagulation factor VIII)
- F9 (coagulation factor IX)
- Fga (fibrinogen alpha chain)
- Fgb (fibrinogen beta chain)
- Fgg (fibrinogen gamma chain)
- Ggcx (gamma-glutamyl carboxylase)
- Klkb1 (kallikrein B, plasma 1)
- Plat (plasminogen activator, tissue)
- Plg (plasminogen)
- Vkorc1 (vitamin K epoxide reductase complex, subunit 1)

Identifier: PW000302
